Organism: Gallus gallus
Source: Gene Ontology annotations
Aspect: biological process
Evidence codes: IEA electronic annotation

Genes annotated directly (2):
- SIK1 (salt inducible kinase 1): involved in, IEA
- SIRT1 (sirtuin 1): involved in, IEA

GO term: negative regulation of triglyceride biosynthetic process
Any process that decreases the rate, frequency, or extent of triglyceride biosynthesis. Triglyceride biosynthesis is the collection of chemical reactions and pathways resulting in the formation of triglyceride, any triester of glycerol.
Identifier: GO:0010868
Synonyms: negative regulation of triacylglycerol biosynthetic process
Parent terms: is a regulation of triglyceride biosynthetic process; is a negative regulation of lipid biosynthetic process; is a negative regulation of triglyceride metabolic process
Regulates: negatively regulates triglyceride biosynthetic process
